Organism: Homo sapiens
Source: DisGeNET, curated associations
Class: Disease or Syndrome

Associated genes (4):
- GBA1 (glucosylceramidase beta 1): score 0.93; CTD, GENOMICS_ENGLAND, UNIPROT; 21 papers
- SNCA (synuclein alpha): score 0.31; CTD; 1 papers
- CHIT1 (chitinase 1): score 0.30; CTD; 1 papers
- ACE (angiotensin I converting enzyme): score 0.30; CTD; 1 papers

Disease: Gaucher Disease, Type 2 (disorder)
UMLS: C0268250
